Organism: Homo sapiens
Source: Enrichr library lncHUB lncRNA Co-Expression
Set type: genes whose expression correlates most with the named gene across public RNA-seq samples
Resource: https://amp.pharm.mssm.edu/lnchub/

Genes (100):
ADAM22, ADGRB3, ADGRL3, AMER2, APC2, ASIC1, ASIC4, ASTN1, ATCAY, BCAN, BEST3, CACNG2, CADM2, CDH10, CDH20, CLASP2, CMTM5, CRB1, CSMD3, CTTNBP2, DENND5A, DISP3, DLL3, DNER, DSCAM,
DSCAML1, ELFN2, EPHB1, FAM168A, FCHSD2, FXYD6, GALNT13, GAREM2, GDAP1L1, GPM6A, GPR45, GRIA2, GRIA3, GRIA4, GRID2, GRIK2, GRIK4, KIF21B, KLRC3, LHFPL3, LHFPL4, LRRC4C, LRRTM2, LRRTM3, LSAMP,
MAP2, MAPT, MEGF11, MMD2, MTCL3, MTSS2, MYT1, NCAM1, NLGN2, NLGN3, NRXN1, NRXN2, OLIG1, OLIG2, OPHN1, OR7A10, PCDH15, PCDHGA1, PCDHGA3, PCDHGC3, PEA15, PHLPP1, PHYHIPL, PID1, PLPPR1,
RAP2A, RASSF2, RBSN, RFTN2, RGR, RND2, SCD5, SCG3, SCN3A, SEZ6L, SHD, SHISA7, SLAIN1, SMIM18, SMOC1, SOX6, SOX8, SPHKAP, TCF12, TNK2, TNR, TRIM67, TRIM9, UNC79, ZDHHC22

Gene list: LINC01651
